heparanase activity (GO:0030305)
Homo sapiens, miEAA, GO Annotations indirect mature

microRNAs (62):
hsa-miR-1258, hsa-miR-1261, hsa-miR-1262, hsa-miR-1297, hsa-miR-1304-3p, hsa-miR-1307-3p, hsa-miR-1343-3p, hsa-miR-183-5p, hsa-miR-186-5p, hsa-miR-190a-3p, hsa-miR-1913, hsa-miR-1976, hsa-miR-23a-5p, hsa-miR-23b-5p, hsa-miR-26a-5p, hsa-miR-26b-5p, hsa-miR-3133, hsa-miR-3161, hsa-miR-3189-5p, hsa-miR-324-3p, hsa-miR-3681-5p, hsa-miR-376b-5p, hsa-miR-376c-5p, hsa-miR-4279, hsa-miR-4284,
hsa-miR-4465, hsa-miR-4536-5p, hsa-miR-4638-5p, hsa-miR-4701-3p, hsa-miR-4722-3p, hsa-miR-4758-3p, hsa-miR-4772-3p, hsa-miR-5001-3p, hsa-miR-5011-5p, hsa-miR-508-5p, hsa-miR-542-3p, hsa-miR-5571-5p, hsa-miR-558, hsa-miR-5697, hsa-miR-5699-5p, hsa-miR-6512-3p, hsa-miR-660-3p, hsa-miR-6720-5p, hsa-miR-6727-3p, hsa-miR-6736-5p, hsa-miR-6741-3p, hsa-miR-6742-3p, hsa-miR-6747-3p, hsa-miR-6776-5p, hsa-miR-6778-3p,
hsa-miR-6783-3p, hsa-miR-6791-3p, hsa-miR-6829-3p, hsa-miR-6836-3p, hsa-miR-6849-3p, hsa-miR-6849-5p, hsa-miR-6852-5p, hsa-miR-6890-3p, hsa-miR-7153-3p, hsa-miR-766-3p, hsa-miR-891a-3p, hsa-miR-939-3p
